regulation of MyD88-dependent toll-like receptor signaling pathway
Bos taurus, Gene Ontology annotations

Any process that modulates the frequency, rate, or extent of MyD88-dependent toll-like receptor signaling pathway.

Identifier: GO:0034124
Synonyms: regulation ofMyD88-dependent TLR signaling pathway; regulation ofMyD88-dependent toll-like receptor signalling pathway
Parent terms: is a regulation of toll-like receptor signaling pathway
Regulates: regulates MyD88-dependent toll-like receptor signaling pathway
Child terms with annotated genes: negative regulation of MyD88-dependent toll-like receptor signaling pathway (1); positive regulation of MyD88-dependent toll-like receptor signaling pathway (1)
Aspect: biological process
Evidence codes: IEA electronic annotation; ISS sequence or structural similarity

Genes annotated directly (2):
- IRF1 (interferon regulatory factor 1): involved in, IEA; ISS
- IRF7 (interferon regulatory factor 7): involved in, IEA

Further genes annotated to more specific terms (2):
CCDC134, TGFB1
